Organism: Danio rerio
Source: FishEnrichr library Phenotype GeneRIF
Set type: genes linked to the term through PubMed papers that mention both

Genes (11):
smyd1b, mef2b, mef2aa, naca, mef2cb, ttn.2, mef2d, unc45b, mylpfa, mef2ca, mef2ab

Set: cardiac muscle myosin thick filament assembly
